Signature: StemCell_Riggi08_262genes
Species: Homo sapiens
Database: GeneSigDB
Description: Table 1a. hMSCs EWS-FLI1 Repressed genes
Tissue: Stem Cell
Study organism: Human
Platform: affy_U133Plus2
Source paper: PMID 18381423, SuppTable1a1

Genes (195):
ABHD2 AC007362.1 AC007639.1 AC099759.1 ADAM12 ADORA2B ANLN ANXA10 AP001258.4 APCDD1L ASPHD2 ASPM AVPI1 BACE1 BDKRB1 BEND6 BICC1 BIRC5 BMAL2 BMP4 BNC2 BUB1B C1R C1S CA12
CARD10 CCBE1 CCN4 CCN5 CD44 CDCA3 CDCP1 CEP126 CEP55 CHI3L1 CHI3L2 CLDN11 CLGN CLU COL10A1 COL14A1 COL6A2 CRYBG1 CSGALNACT1 CUL4B CXCL12 CXCL6 DCN DEPDC1 DEPDC7
DHRS3 DKK1 DLGAP5 DPYD DPYSL3 DUSP4 EBF1 ECM1 ECM2 EGFR ETV1 F2RL1 FAR2 FBLN1 FGF7 FHOD3 FIBIN FST GALNT12 GALNT15 GATA6 GDF5 GFPT2 GLCCI1 GLT8D2
GNG2 GPC6 GPER1 GPSM2 GSAP GULP1 GXYLT2 HAS2 HAS3 HEG1 HEPH HGF HLA-DPA1 HNMT IFT80 IGF2 IGFBP6 IL13RA2 IL1R1 ITPR3 KCNJ15 KCNK2 KCTD4 KITLG KRTAP1-5
LACC1 LAMA4 LINC00619 LPXN LRRFIP1 LRRK1 LUM LURAP1L LXN MAB21L2 MELTF MIR210 MIR214 MME MMP16 MOXD1 MRGPRF NAMPTP1 NEDD4L NR1D2 NREP NRP1 NRP2 NUSAP1 OSR1
PAMR1 PBK PCLAF PCOLCE2 PDE1A PDE4B PDE7B PDGFRA PDK1 PDK4 PDZRN3 PHLDA1 PIEZO2 PLCB1 PLPP3 PPL PPP1R3C PRC1 PRG4 PRRX1 PSD3 PTGER2 PTGFR PTGIS PTGS1
PTN RAB27B RARRES1 RP11-166D19.1 RP11-16M8.2 RP11-305M3.3 RP11-354P17.9 RP5-1116C7.1 RPS6KA2 RRM2 RUNX2 SACK1D SCARA3 SCRG1 SERPING1 SFR1 SFRP4 SHCBP1 SLC12A8 SLC2A12 SLC2A5 SLIT3 SNX9 SOBP SPON1
SRGAP1 SRPX STC1 STC2 SVEP1 TANC2 TGFBR3 TMEM158 TMEM171 TNFRSF19 TOP2A TRIOBP TSHZ1 VCAN VEPH1 WLS ZDHHC2 ZNF395 ZNF503 ZNF521
